Organism: Homo sapiens
Source: TFLink, small- and large-scale evidence (part 4 of 4)

Targets, continued:
SCIN, FAM76A, CELF6, SLC35G1, FAM53A, LYPLA2, NDUFB4, PSME2, LCMT1, HEXIM2, SF3B4, TEDC2, CGN, INSIG2, BANF1, SALL2, MICAL1, TUBG2, UGT2B7, SIN3B, ARPC4, CEP83, UMODL1, FNDC1, MACIR,
PIMREG, TKTL1, GFOD1, STBD1, OCEL1, GSTP1, DIXDC1, SUPT16H, ABL2, TMA7, KSR1, TMSB15B, SMARCE1, UGT3A2, LETMD1, TUBA1B, F11R, XIAP, TRMT10A, MAP3K5, ODAD4, CD2BP2, PLAAT5, TYMP, UBP1,
LARP4B, MOCOS, SUFU, STARD10, ZNF136, BAP18, DIPK1A, TUBA1A, DMTF1, AKIRIN1, DNPEP, IGLV3-32, COMMD2, SMIM14, PNRC1, ZNF92, GNB3, C1RL, SRPRB, CAMK4, PCMT1, NECAP2, MYOM1, NKTR, TEAD2,
HYCC2, ERF, RBM46, CD55, BNIP5, PFN4, SLFNL1, TCF3, HSPA1B, MED29, LINGO1, UIMC1, CDC14B, ZDHHC8, TOMM7, CHCHD1, SPA17, SPRED2, TTLL5, SLC35H1, TMEM219, ASAH2B, SUGP2, UBTD2, ZSCAN9,
MEGF8, ANKRD20A4P, TRIM74, EXOSC4, KRT24, PRKAG1, BTRC, TRGV3, RNPS1, ARPC4-TTLL3, RREB1, PRR14, UBE2D1, POU2F2, LRP5, MGAM2, ZNF736, ELK3, PWP1, TGIF1, GHDC, TRAPPC2L, EIF1B, MTRF1L, POLR2J,
CETN2, TLN2, HECW2, ITGA1, MED22, KCNH7, DUSP5, RAP1B, RPL27A, MYEF2, MCEE, RIPOR3, TRPS1, TRIM36, ZBTB22, COA8, SIX3, HTT, ZNF799, ZNF48, LTA, LCAT, PARP9, PSMB4, XPNPEP1,
CENPO, MTIF2, ARRDC1, CRACR2B, SEC16A, LRRC23, TIGD5, CFAP53, ZBTB4, ZNG1B, RHOQ, GDPD5, PTOV1, MAML2, SRGAP3, MCM3, LAPTM4B, TPRN, MDK, MRPL43, MAT2B, TMEM123, CNGB3, CBX6, CDC42,
MYBL2, WRAP73, EPHA3, SLC18B1, STRIP1, SPOCD1, FAAP100, CC2D1A, ZNF623, ZNF529, CYP51A1, ADGRF2P, IAH1, ZSCAN23, TRDMT1, MT1G, GOLGA3, ARL4C, FBXL5, SINHCAF, ATP6V0D1, APRT, ZNF143, ATG101, DENND2D,
SLC39A6, TEF, ZNF510, TTC34, SLC35F2, KDM4D, INTS9, COPS4, WDR20, IGLV3-10, ZFAND2A, COMMD3-BMI1, GPR68, TMEM42, CRADD, OMA1, NAA40, LEPR, RAB5IF, PEX7, SLAIN1, CMPK2, ZHX3, ARHGEF39, STARD7,
ING4, MTHFSD, CRYBG1, SREK1IP1, NMRAL1, RBM18, PAX2, UQCC5, SPRED3, KIF4A, CDV3, FMN1, ZNF641, HOXB4, HFE, NDRG2, AATF, RRP12, LY9, SH2D5, PPCDC, ADAMTSL2, KIZ, OSBPL9, CRAT,
PDXP, SDCCAG8, SLC25A23, GOLGA8A, YAE1, WBP1L, TLE2, RRP9, CIMAP1B, TPM2, ZNF433, KCNQ3, SARS1, CDKN2C, BACH1, NATD1, PLEK2, EVI2A, ANGPTL4, DOHH, C3orf62, XRCC1, TMA16, INTS5, SLC5A2,
NRSN2, OPLAH, TKT, TESK2, RAD21, MRPS18A, RHNO1, RPP14, YEATS4, PAXIP1, TLK2, DUSP6, TXNDC9, MTDH, BYSL, ADAM17, SCN5A, SLC16A3, MMS19, IFT140, POLD2, ATP6AP1L, NMRK1, NOPCHAP1, KIF22,
SENP3, SAMD12, MTMR10, PMM2, FGFBP2, BRCA2, PHB2, GRIN1, OBSL1, TERF1, SLC12A9, KDM8, MYOZ3, SPATA20, RNF10, KPNA6, GEMIN5, MTA1, PRSS16, TTL, PSMD6, TMCO6, GPN1, PRMT2IP, BLOC1S2,
TTC9, DARS2, ZBTB33, LAMTOR4, SSU72, ACP4, ZFPL1, MED27, IDS, USP8, CARD16, CCRL2, ZNF564, ZNF197, NOXO1, TNFRSF19, TRNP1, SRSF7, DCAF15, SUCLG1, FDXR, CXorf38, SS18, NUP98, H2AZ1,
MRM2, LONRF3, PPP1CC, DMGDH, PIK3R3, GPX4, FBXO3, B9D1, DPYD, LPP, TCAF1, RNF216, GSR, SZRD1, TRAV14DV4, ZNF500, RAF1, PHF20L1, BTBD6, TRAV1-2, RPL26L1, CRIP2, PSMD7, HGH1, SLC7A3,
ZNF630, IL17REL, PITPNC1, CLIC3, GET3, FYRD1, ALKBH8, BORA, NEK1, SHISA4, TBCD, TMEM220, ADAT2, UBAP1, IL23R, MAK16, GORASP2, FDX1, POC1B-GALNT4, TCF4, SLCO3A1, SCNN1A, TMED3, RAB30, TACC3,
EEFSEC, KAT5, TMEM170B, TRMT2B, KAT2A, PTPN1, SPMIP3, UBXN4, RAPGEF1, GSS, TOMM34, TRAJ21, IL5, H2BC21, DHCR7, HORMAD2, TPRG1, TBC1D13, FIGNL1, OCIAD1, BAP1, RBM33, MUC1, PCDH1, WASHC4,
FZD8, GEN1, TLK1, CDCA7L, SLC1A5, ADRB1, TIPRL, KDM4B, APOBEC3H, EXOSC7, RBPJ, ZNF44, ZNF274, KIFC1, MISO1, SIRT4, RAB22A, ADAMTSL4, RBM7, GCHFR, FSBP, FAM171B, FOXP3, ZNF138, REX1BD,
FAM221A, SACK1E, FAM3A, IRS2, KCNC3, VPS26B, THAP12, RCC1, ARID4B, KCTD21, MNT, ARID4A, DNAL4, MCM8, MYL6B, LRRC43, CBX2, HJURP, MFHAS1, NPFF, ODAPH, TRIP6, LIAT1, FBXO21, AQR,
SLC2A12, C1orf232, TMEM185B, TLL2, VDAC3, BORCS6, TMEM237, CAPN14, ZWILCH, ZNF763, FHIP2A, CFAP97, SLC2A2, ZNF180, TMEM187, TSPAN31, CPED1, CD99L2, PTS, KLHL29, NME7, NCSTN, OSGIN2, TPT1, IDH3B,
NEK9, CARNMT1, TUBA8, OTULIN, ZNF622, EFHD1, H2AZ2, SETD5, MYBBP1A, CAPG, CACUL1, PTGER2, PTPN4, ST6GALNAC3, PIP5K1B, FOXP4, MTLN, HSD17B11, CFAP221, PSTPIP1, TIGD4, INKA1, ELOVL6, EGR1, EXOSC2,
PTMA, XRN2, NEURL1B, SV2C, ELOVL4, C19orf38, FICD, ZNF577, RIMS2, COA4, SYT8, GGT7, COPS5, DUSP22, DMKN, GGA3, FAM161B, CCNB1IP1, OSTC, QRFP, CRIPT, NRN1L, DNAJB4, NCKIPSD, MAP1B,
RGL1, POP5, TMEM35B, LSM12, EDEM1, ORMDL3, TMEM217, WDR5, AP4M1, TNFSF4, NOAZFP, NPHS1, SPTBN4, EIF4A1, TUBB3, TRAJ37, ZSCAN18, ERMARD, MRPL14, PEX10, EPM2AIP1, MPZL3, PMPCB, MMP23B, TLN1,
PAM16, PUDP, RAB1A, TIMM17A, PFKM, POLD4, RDH5, C16orf54, TRIM26, SLC25A24, ZNF134, NECTIN1, NUCKS1, CYP2R1, ADAM9, SLC2A13, SGCE, SPC25, SPRYD7, GCGR, GPAT4, PRR14L, CTDSP2, GTF2F1, PTGDR2,
PEX11G, CDC50A, UVSSA, TASL, PDZD7, MTMR8, GPR63, MYH10, SENP8, PPP4R3B, IGBP1, CYB5R1, POFUT3, NDUFAF2, PATL2, CASP10, KCNIP1, BCL2L2, ZNF567, STX6, IKBKG, FAR1, CABP1, POLR2E, CD14,
SLFN12, B3GALT4, KATNAL2, CRYBG2, KRTCAP2, TIPE2, SMAD1, BMP8A, PRKAA1, JAG1, FNDC3B, CALM3, INO80, PPM1N, PIGV, H2AC7, GNRH2, TCFL5, CBY1, GPR85, FKTN, OR5B2, TRIM39, SETDB2, LYPD2,
IQCN, NLGN3, ZNF284, NSFL1C, DIAPH2, FUBP1, SPATA7, CHPF, ARPC1A, ATP8B2, PHYHIP, CHI3L2, SLC5A3, MBTD1, IARS1, INTS15, RAB36, TPGS2, TMTC4, EFCAB12, USP25, SOX13, LSM1, ZNF626, LSM14A,
RNF168, ALOX5AP, TBC1D16, ABHD5, STKLD1, CYTH1, ENO2, CLIP2, HACL1, ZBTB49, FZD5, DGCR6L, ANO10, CWC25, IL4, THADA, HAX1, FKBP10, ANKRD11, RNF214, SCN4B, ASPM, PNPLA4, UBXN2B, LZTR1,
GATC, METAP1, RAB18, AFMID, KANSL2, CRLS1, JSRP1, ZNF574, MCCC1, ERLIN2, KSR2, MTFP1, ZNF70, RASGRP2, GEMIN6, CFAP96, FNTA, CENPW, HSF2BP, GNL3L, MAVS, CHPF2, ZNF805, RIN3, MT1H,
JAGN1, EEF1G, NDUFAB1, TGFA, ZNF800, MED12, TBX21, ZNF597, PLXDC1, SLC25A20, HEXD, STPG4, SEC14L1, PPEF1, FAM120A, SMIM10L1, SPATA32, RNF212B, PSMD5, PRPF40A, INPP4A, PPP1R3D, WDSUB1, PRR34, APPL2,
VPS18, METTL2B, ZNF639, RBM38, ZNF266, CREB3, SHOX2, AK4, REXO2, CCDC71L, DNAJC18, CASZ1, NVL, ATOSA, PGAP1, KLHL20, LY6G5C, PIGC, RAP1GAP, SIRPG, TUSC2, SELENOW, DEPDC5, PEBP1, PEBP4,
MGRN1, SQLE, NBR1, GLYCTK, PRDX4, CD300LG, MRPS9, ZFP28, CDKN2B, ME2, AQP3, MTCL1, TRAJ35, DSCAML1, LAMB3, MSMO1, CCDC107, CMPK1, CDC23, POLR2C, SHC3, NUCLEOLIN, ANXA13, WBP2, BHLHA9,
CHD2, SLC66A3, MASP2, ZNF10, MYO15B, HDHD3, MAGOHB, HSD17B1, GEMIN7, SDAD1, PRADC1, PTP4A3, NDUFA12, ATP13A3, C1QTNF4, ZNF670, WFDC8, PEAK1, DGCR8, USP43, MARS1, COL16A1, LINC02694, GOT1, GOLGA2,
NEMF, VPS25, LSM6, PRIMPOL, MAP3K13, AIFM1, LCT, NIPAL3, PEX26, CTLA4, SAXO5, MYC, CPSF2, WSB1, SELENOI, GLT8D1, RSRC2, GNPNAT1, ZNF730, SLC22A14, RGP1, HEXIM1, ZNF573, C9orf43, GGT1,
LGMN, SLC4A7, CARD9, STAT5B, CCNE2, ARL11, CD151, CCDC25, MPHOSPH10, AGPAT2, C1GALT1C1, BLVRA, EXOSC3, PLAGL1, FOLR3, ANKH, BBS9, FHIP1B, RASSF3, NAT14, CORIN, WWP1, P2RX6, HSPBAP1, WFS1,
COL18A1, FOXJ1, SNX2, ZNF615, BRK1, MDN1, SLC25A29, DIP2C, GATD3B, CD2, DNAJC24, TBX6, TNS1, SPOP, TRAV25, CCDC39, BRF2, APOBEC3C, LRRC75B, PIEZO2, OSBPL1A, LRRC20, PYGB, COX11, CCDC137,
TRIM47, TRAV24, ITGAL, GTF2IRD1, GAS2, PRELID3B, ARHGAP29, TBXAS1, TRIM5, VCPKMT, CCNJ, ASCL2, NRG4, RPS20, MRPL46, PARP4, BCOR, ARL8A, TMEM79, EXOC1, TRMT10B, TOX2, PSME1, SLC30A6, MED23,
DFFB, CANT1, ZBED1, RBM42, CLPP, EMC4, KCTD7, BRWD3, ABTB3, CSAG2, KLF2, RANBP1, MYG1, LIN54, EGFL7, C1GALT1C1L, TANGO6, ATP11B, CNOT1, DERL1, SPEF1, OSCAR, TSLIG3A, TYW1, NUP133,
GCLC, FAM204A, PCMTD2, PSTPIP2, DENR, TRMT13, HAPSTR1, TTLL4, C8orf33, SLC17A5, METTL13, SUPT3H, GMCL1, TRMT6, BORCS5, CLEC2A, TMEM254, TBC1D8B, EVI5L, TRIM37, TIGD1, CDK5RAP1, BTG1, DNAL1, C12orf76,
YDJC, DUOX2, MCAT, FASTKD3, ABHD11, EIF4H, FBXL17, ZNF891, CROT, DYNC1H1, SCGB1D2, AGBL2, RTN4, CYB5B, HDAC10, CEND1, KCTD2, USP5, SRSF1, IFRD1, CLDN16, IQSEC1, CADM1, CERS5, PPP3CA,
ARL4D, SLC15A4, TDP1, CCDC59, ETFBKMT, NSMAF, UFSP2, RABGAP1, MRPS6, FLII, FUT1, PRRT3, TRAV19, ATP5F1E, ZBTB21, PAGR1, PTGIR, ACACB, RHBDL1, ZDHHC1, VPS9D1, SYAP1, SHB, MRS2, ZFAND2B,
SETD1A, SLC46A3, GIMD1, PPP6R2, NOL8, NCBP1, RCAN1, SECISBP2L, OXLD1, FCRL3, ATXN3, G6PC3, CCNI2, BMS1, SMIM5, NEU3, UBE2Q1, C4orf33, CGAS, ARHGEF37, IST1, VTI1B, GPR137C, DCTD, NDUFAF4,
PRIM2, TMOD3, TRAV26-1, SERINC5, MXI1, ZDHHC20, C6orf136, ARK2N, PRKACA, MLKL, GLT8D2, MBOAT7, SCRN3, CNGA1, RAB35, RSL1D1, DNTTIP1, UBA5, MMGT1, MCCC2, SRR, CDC27, SLC9A5, EIF3E, EME2,
INPP4B, RPRD2, PSMD9, SIAH1, ZBTB34, ZNF182, PSMF1, LIMD2, FCER1G, CFL2, PXT1, KAT8, CAPN11, PASK, IL17RE, CEP120, ORC2, NT5C, TTC14, STEEP1, KLF8, DERL3, UBIAD1, TGOLN2, RHOD,
CCAR2, ZNF101, AUTS2, TIMM29, FAM219A, OMP, RPS3, EML5, ZZZ3, SAV1, ZNF589, SIRT1, LMLN, RSBN1, CENPL, H2AC18, MATCAP1, RNASEK, PUS1, SNX16, NPHP3, HEMK1, C12orf57, C17orf75, S100A4,
MYPOP, POGLUT3, LAMTOR3, GNAL, CD79A, MSRA, CPEB3, DDRGK1, NPB, KCNK15, LZTS2, U2AF2, CNPY2, DPY19L3, TUBA4B, HDHD2, MEPCE, EXOSC8, CCDC70, GADD45G, SLC30A7, PROS1, ZNF280C, NXT2, MLLT6,
PAPOLG, COPG1, FCHSD1, UHMK1, AKAP8, ALDH3B2, GEM, BNIP2, PIGBOS1, DAP, PCOLCE2, RNF157, ITCH, PTRH2, ZNF655, ZNF708, H2AX, TMEM205, PLCB4, PMAIP1, KLHL42, ZNF468, CPSF4, YBX3, METTL1,
NAA30, IMPACT, TMUB1, UTY, LAT, CIZ1, RECK, WDCP, C1orf56, WDR75, PCDHGC3, TMUB2, CENPX, FBXL4, RTN4R, P4HTM, GLI1, CFAP97D1, ATP11C, TMC4, RAB20, DCPS, RRP15, RFNG, DLG3,
PTK2, IRF5, UBA6, SEC14L2, SCAF8, WDR89, SELENOT, MED8, MIEF1, MROH8, ADSS2, ANO7, MYO1F, LMCD1, ATG7, MGAT5, CFAP141, TRBV18, SAA1, UXS1, ZNF853, CMTM8, ABTB1, PRR11, MBLAC1,
YIPF5, TMEM248, KIFC2, WDR35, WHAMM, KIF7, ATRNL1, ZNF286B, C17orf100, OSCP1, UBAP2L, HCCS, RAPGEF2, AZGP1, PPP1CB, DPYSL2, TMPRSS3, RPUSD4, FAM168B, C8orf76, SEMA4C, SMC5, LCOR, LARGE2, EDA2R,
CNTD1, SLC7A6OS, PSMC3IP, MTRR, CSGALNACT2, MAP3K9, ZGRF1, ALG13, BTK, RXYLT1, E2F6, CLINT1, IDH3G, IRGQ, TRAV10, PHAF1, ZNF593, DAZAP2, PABPC5, RNF14, ARHGEF26, PRLR, VPS13D, PUF60, TTI1,
SETD3, ADSS1, ZNF169, VARS2, RPL13, CEP295, USP4, PLCB2, NIPSNAP3A, PPP6R1, RAE1, ZNF771, ZCCHC14, KIAA0319, NUMBL, CLCC1, UPF3B, CEP135, PIWIL2, TMEM185A, TBC1D24, GTF3C3, CDC45, SRRM3, CSRP2,
UBE2B, CXorf58, ABHD2, EDC4, ZSCAN25, PDE12, RPL14, SCAP, SYCP2, GCN1, GCFC2, PIK3C2G, CLSTN3, PER1, PPAT, SYNRG, KIF2C, BTBD18, CIAO2B, TMEM216, ARL14, VAMP2, TMEM14C, ZNF444, MREG,
MRPS28, DUSP16, TAX1BP3, PPTC7, ATP5PF, RTL8C, PSMB1, RANBP9, PLCXD1, SHISAL2A, CMA1, SMYD2, FRMD4A, ZCWPW1, DZIP1L, TRIOBP, GOLGA8B, ZNF419, ITGB1BP2, EML6, SNRPC, RDH10, CBR1, THAP3, TMEM150B,
EXOC4, ADCY4, ICAM1, THAP2, CDS2, PRRT2, TMEM223, ANKFN1, PDE6B, TMSB10, GRHL3, LRRC46, OXA1L, ATXN7L1, PANO1, RWDD1, BTBD8, ADD2, CLSPN, BRSK1, HCFC2, CDK12, XPO1, NBEAL2, LCP1,
CCNA2, FDXACB1, TRAJ44, WDR11, NAA10, PDLIM2, CFAP70, MYBPC1, CTNNAL1, ZNF449, EARS2, RELT, RPS19BP1, CCL27, FRRS1, TMEM154, SDHA, BTF3, RUFY1, CIAO2A, SGCB, DENND1A, CFAP251, SESN1, SWAP70,
OR10G9, TRAJ20, RER1, BUB1, WAS, TMEM181, JMJD1C, APP, LARP1, VPS13B, ZFP2, DET1, FASTKD1, C12orf60, LRRC32, BCDIN3D, UBE2C, SPACA5, BMERB1, NAP1L5, PLEKHA4, TMEM102, COLGALT1, TAGAP, CCNK,
ALAD, FAM53B, DPM1, RERG, AREG, ZPBP2, FANCC, MEA1, POP7, RUSC2, NPHP1, CPNE5, GATM, TSPAN17, DRC10, ANKRD24, PPP2R5B, KDM5C, NBPF15, ZC3HAV1L, AKR1B10, HSPD1, NMU, TESK1, RABAC1,
C14orf119, THAP6, MED20, LOC112694756, TBCE, RHBDD1, CEP152, TXLNA, XPOT, RASA3, CD52, PAN3, EMC10, TBC1D17, SEMA4F, MBNL3, ATP6V1H, ZNF275, MAP2K4, CEBPE, TCF24, TSPAN16, MRPS30, USP3, SOCS3,
MNMIP1, ANK2, WDR73, KIAA0825, PCBD1, ESPNL, OXSM, MRPS7, TRRAP, GAK, MOV10, CYS1, NSUN6, MTHFR, NBPF9, ENKUR, AMMECR1L, NHP2, MRI1, SNX21, CXCR6, GAMT, ATP5MF, USP28, CCDC57,
FLT4, TAX1BP1, ZNF14, POLM, DCAF17, LINC02693, RIBC2, TMC3, CCDC86, TXNRD2, TARS1, WASHC2A, FOXH1, GABRA4, PITX3, TSC22D1, ARL16, BICRAL, ZFPM1, NTN4, ALDH4A1, ST20, KRTCAP3, PDXDC1, MST1R,
NUP62, PDE2A, PUM1, FRAT2, TRAF7, SELENOP, TMED10, CHMP5, VCL, BDP1, CASP1, TMEM33, IFI30, MED11, TRA2A, TAOK3, RSPH1, VPS72, CHCHD7, CIART, IFT70B, SOCS1, LOXL3, FGFR1, SMYD3,
RTN4RL1, TPMT, GNA15, KBTBD2, C5orf24, HRH2, TMEM41B, IKBIP, CHMP2A, SEPTIN2, ALOX12B, DIAPH3, METTL15, PHF1, IZUMO4, XPC, CIAPIN1, SCML1, PLA2G6, PIK3CD, EDN1, C5orf15, COG5, ATG14, ANKRD18B,
GPR55, ZNF420, NT5C3A, JCAD, IPO11, DIABLO, HGS, EMX1, CHRNE, RBAK, BAIAP3, MUL1, ULK3, APBB1IP, NFXL1, SLIRP, CCDC34, QTRT2, C5orf63, PDZK1IP1, RNF139, ZNF878, BRD8, GM2A, TRBV7-4,
MCM3AP, TJAP1, DENND4A, NCR3LG1, TRIT1, PSMB7, ZNF569, TFB2M, TRGV1, IMMP1L, FZD6, MRPS11, ABCE1, POLR3B, ZNF41, ENDOG, HDAC1, PSPN, PMVK, TYW1B, CAPN2, SLC27A1, NOCT, CFAP52, PAQR4,
RLIM, CPNE9, RAB6A, DPF1, ZNF329, NOC3L, SLC61A1, TMEM253, SHLD2, MMP14, RENBP, RAB11FIP1, CCNQ, MEF2D, TMPO, UPK2, TTLL11, TBC1D2B, S1PR4, TSSC4, RBM26, NREP, CTTN, LAMP3, PABPC4,
RPS9, PSMA8, AUH, BUD23, YWHAE, NCF2, TRPC3, PRDX2, WDR83, ZNF625, NDUFS6, ZSCAN32, ZNF263, TRAM2, EXD3, OSTF1, C2CD2L, SCCPDH, PYCR3, SNAPIN, LRPAP1, EFTUD2, CPNE8, TTC9B, RABL2B,
S100PBP, DHX40, CD3D, PSMG1, LYSET, SRSF11, TSHR, ABCF3, TBC1D22A, TBC1D22B, POLR3A, CPLANE2, RBBP5, SLC35G2, WDR31, IL2RG, RPN1, VANGL1, CENPN, ROCK2, KCTD5, RAB21, TTI2, CDK5RAP3, EPS8L1,
BMPR2, RTF2, HOXD1, PPIL4, FSAF1, FAM91A1, GALNT12, CTSC, CD72, ANAPC1, NIBAN3, FLI1, TRAJ30, ZNF19, PFKP, ZDHHC18, MINDY1, RSAD2, HOMER2, MRPL34, B4GALT3, SH3BGR, CCDC24, ZNF322, ANKRD39,
PPM1J, SARNP, LEPROTL1, MTO1, RAP2B, FTSJ3, DGKE, ZNF585A, ZNF430, ZNF831, GLG1, TXN2, LLPH, TRIM29, ZSCAN10, RAD52, FBLN7, ARF1, VIRMA, IGFBP4, DKKL1, VPS50, CHURC1, HMG20B, NOMO1,
GBP1, ACTB, ZNF839, PSMD2, ZNF852, CFL1, CD28, PIGL, CDK5R1, SBNO1, STXBP4, TTYH2, CPT2, MDFIC, RUSF1, GNB5, EMILIN2, GRK2, ICMT, EIF4EBP3, LAMP2, ERN1, IL1RN, ESYT1, MT-ND1,
ZNF362, ZC3H3, ZDHHC2, PLAT, IL16, TRAV4, GTPBP6, SLC38A7, C3orf52, TINF2, ALMS1, ESCO1, REXO1, KIAA1671, MBD3, GARIN5A, UBE2A, PITPNB, STMN1, SMTN, CD84, DCUN1D5, LYPD5, BORCS7, TMEM63A,
PRKD3, TGFBR2, MRPL57, NAP1L2, RAET1G, TDP2, C2orf92, SLC17A9, CMTR1, DPEP2, DQX1, NUP210, PHRF1, LAPTM4A, ELK1, PTTG1IP, TACC2, SCD5, EXPH5, RELCH, ERI3, GNA11, BBLN, GMEB2, MYDGF,
SEPTIN5, BPGM, MAZ, RTKN2, RPS27A, SMAP1, PELI2, MED24, DDX50, TMEM106A, ZNF440, CCDC7, RPP25L, CTBS, OIP5, CSNK2A1, PLAG1, SLC36A4, MAMDC4, HIF1A, TICAM2, OSTM1, UBE2V2, HOXC8, TRAPPC13,
TRIP10, THAP1, FAM193A, SLC25A35, RPL3, C11orf71, TTN, CIMAP3, ZNF768, HIBADH, HOOK1, INTS4, TMEM169, KIF11, RAET1E, PLEKHA1, CREB3L2, CDKL5, GNPDA2, CDADC1, PPP1R3B, RFFL, SUMF2, NFS1, PMEPA1,
PFDN1, TNFRSF8, UHRF2, COX18, NDEL1, VIM, VAMP5, CIAO3, NFKBIB, FANK1, LSM7, NINJ2, ULBP1, METTL18, DTNBP1, POLR3C, RAD50, LOC645967, TYW5, BNIP3L, PPIF, TRIM44, VRK3, KATNBL1, STAM,
TRPC1, CPLX1, CCDC138, CYSTM1, ELL, SMAD5, MRPL9, ARMC7, LIX1L, ARIH1, CCT6B, FAM193B, METTL2A, MAN1B1, DHX8, FEN1, DEPDC7, CMAS, BANP, CILK1, GPAM, MRPL40, CCPG1, DNAAF4, PHLPP1,
HAUS5, CABYR, ELMOD1, ENTR1, SNX14, DNAJC25, CHRNA6, PNCK, NOMO3, CCNF, ZMYND19, PACS1, CTPS2, MARK2, RPL28, ACTN4, PCYT1B, ATP6V1G2-DDX39B, MINDY2, RAB40C, RCBTB2, HELZ2, LRRC37A3, SLFN13, SERTAD2,
UTP6, ARL2-SNX15, CYB561D1, GAREM1, HMGN1, CAMSAP2, ADAMTS8, TRPV2, BBS1, PLAC9, MDH2, SIDT1, VDAC1, TNIP2, DNM1L, MRPL53, RGS6, GMNN, RIPK1, NCK2, BMPR1B, GOLGA5, PRR4, PCYT1A, ZNF554,
IRX5, CDKL2, DYNC2I2, ZBED2, PPP1R3F, ZNF705A, IQCE, PHKB, FZD9, ASB8, ARHGAP1, ZNF511, IL31RA, LRP5L, NCR2, ZNF703, CAMK2D, DDX23, MAP3K4, PTCH2, CWC22, PABPC1, POMGNT1, KLHL24, APH1B,
ACOT8, BUD13, ARFGEF2, PCDHB16, SKIC8, SF3A2, MGAT1, CRACD, SNX22, KATNB1, SLC40A1, CYP4V2, ANKRD13C-DT, LALBA, GBP2, CHSY1, PPP1R35, LLGL1, EIF2S3, IFT46, ZBTB45, MAP1LC3A, SF3A1, XRCC5, CDK3,
ZFP36L1, HMGA1, ALG2, GZMB, MYL11, TULP4, THAP8, SPRYD3, EPG5, DSP, DCXR, DLX4, ARSD, DNAAF3, TMEM214, SIGLECL1, RAD1, LHX1, ICOS, TH, LMF1, GPRC5A, GFY, FCRL6, AK1,
MEN1, CHCHD2, RFESD, UBE2V1, TOR3A, H2BC14, FKBP7, STAM2, FUCA2, NUDT7, SECTM1, RPL23A, RNF144B, ORC3, SCYL1, LAMA3, MSRB2, RNF111, FAM117A, PGM2, ZFP30, ZNF346, A3GALT2, SMDT1, PRPSAP1,
C22orf15, AARS2, STOML2, PPFIA3, ZNF784, PILRA, SURF2, MPP3, CDC25B, STRADA, ELAPOR1, PSORS1C1, LRRC28, RYR1, NUP42, MCU, EMD, SFMBT2, ZSWIM9, FAM114A2, ZNF317, HS1BP3, RPL10, ENTPD4, TIA1,
PSMC4, TGFB1, TRIM22, STARD6, AKR1B1, LRR1, PTTG1, CST9, FGFRL1, KIF3C, LAIR2, NPAS3, CCL4, RAD51B, SDF2L1, MAT2A, ERBB3, ARFIP1, PTAFR, POLG2, ZNF527, CNIH1, C5orf22, PPP5D1P, LIN52,
TTC23, E4F1, SNX4, PABIR1, RPL6, GZMM, COQ5, TDRD7, MRPL10, CABLES1, BCL3, MARCHF8, SERPINB6, CCDC112, TMSB4Y, TRIM14, PDCD7, CANX, LACTB2, PIH1D2, MOSPD3, ZNF865, GPD1, KIFBP, TASOR,
GINM1, CTCF, PPP1R10, PRKN, ILKAP, TMEM161B, ASRGL1, TSPYL5, UMPS, TTC33, MOCS3, PPP1R15B, GPR183, NRF1, PDRG1, MINDY3, IZUMO1, MRPL30, MRPL36, GTF2F2, APH1A, MED21, ARHGEF12, CYP2E1, H2AC20,
CCDC159, PAICS, TSNAX-DISC1, IL4R, SPTB, SNW1, POLR3F, FRMD8, BIRC3, EPPK1, HOXA1, SRP9, RTL6, ZNF516, TZMP1, VPS45, ZNF66, FBXO31, RFC3, GALK1, ZNF696, CD200R1, NIT1, ERMP1, CTDP1,
TNFSF12, VPS37C, PYCR1, SPINT2, IQGAP1, CLK3, RPAP1, CYLD, THBS4, ALKBH1, ACE, PRKAG2, ZNF783, PLD2, WASHC2C, MDH1, COMMD8, RNF31, KIAA0232, IQCC, PRKACB, ZDHHC14, PMCH, HYAL2, PEX6,
MLXIP, SLC35D4, GARNL3, MTCP1, FKRP, CPD, TMEM127, PRDM2, TERF2IP, LARS1, LRP6, MSS51, HNRNPC, GAL3ST1, ITPRIPL2, CDC73, NAA38, EFCAB5, MYLK2, ZSCAN29, FNBP1L, STMP1, NPDC1, DPF3, NOL12,
CAD, NAMPT, ENDOD1, SLC71A1, RPS17, ATF4, IL6ST, MAFG, PHF14, TRMT2A, ECE1, HIPK1, ARF6, SLC19A3, RCN1, DIO1, MECR, CAPZA2, ELAPOR2, ZEB1, FADS1, BHLHE40, CCDC32, KRT10-AS1, HPS6,
TGFBRAP1, RAP1A, GATD1, KLC2, COQ8B, TLE6, GTF2H4, ZBED4, TENT2, GTPBP2, TOE1, CPNE6, NME2, NUDT11, MIS12, AGPAT3, TLR1, RELA, XRCC3, ZNF775, BCAR3, FBXL9P, TNFSF8, ASIC3, MACROD1,
GPHN, ZFX, KRTAP12-3, ZKSCAN4, SYDE2, QARS1, OXSR1, CCNO, TSPAN14, PDE3B, NDUFV2, ZBED5, PEX13, DMC1, IFT20, ARMC5, EFCAB11, NPW, OPA3, CRACDL, PCBP4, SBF1, PREB, FASTKD4, SLC36A1,
SMIM15, FASTKD5, RNF213, TAPBPL, PHC3, CDR2L, PIGN, TMEM273, B3GNT9, SMURF1, GLS, TRIM13, SDHAF1, TEX9, RUFY2, HENMT1, FASTKD2, WDR44, ZNF470, SPHK2, TMEM59, ZNF486, TAF11, VCF2, H3-3A,
GTF2IRD2B, JMJD8, ASH2L, TMEM240, RALGDS, SLC25A14, DCAF7, MIGA1, SRP72, MTERF4, FBXL14, EIF4EBP1, PREPL, FBXO38, C18orf54, URI1, CLECL1, IK, COG4, C19orf47, IKZF3, CTSK, ABHD17A, KCNK13, FAM8A1,
CD109, POLR2J2, SH3BP5L, DNAJC3, ZNF285, MT1F, SYCP2L, PSMD4, ZBTB16, RPS6KA1, ACTR3B, HOPX, UBE2H, DAAM1, VTI1A, POLDIP3, CCDC74A, RAB11FIP4, RRAGD, MADCAM1, SLC19A1, DHFR2, RRBP1, VMA22, PLXNA3,
ATF3, SLC16A10, ZSCAN2, KLHDC4, DGKG, TRPM5, ZC3H7B, ULBP3, FBXO6, PABIR3, CTU1, PON3, PRR5L, ZMYM6, ULK4, RSPH4A, CBFA2T2, BRI3BP, ZNF354A, MAP3K10, LACC1, JADE2, STK35, ZNF823, NEDD8,
SMPD2, PEDS1, CCDC92, STIMATE, ATAD3B, FNDC11, CNTNAP2, MITD1, DPH2, TRIM65, RPL8, RPLP1, SLC29A2, PARD3B, NSUN5, KPNA2, GALNT3, SP110, NUDT22, FLOT1, TXNDC17, IL17A, MYO1G, DOCK8, CTPS1,
GRID2IP, SUCLG2, MRFAP1, SLC43A1, RHEB, CD200, MLF1, ZDHHC3, ADNP, PUM2, ASB9, SYMPK, TRIM9, KIF26B, MRPS10, SKI, TSKU, ZCCHC17, KIF1A, GCH1, CDCA7, CLASP2, CENPV, IGF2, CST7,
RPL31, OSGIN1, PLCL1, PTRH1, AGTPBP1, ATPAF2, CYB5R3, ZNF701, PPDPF, TRAJ48, SYP, G3BP2, EVL, HERPUD1, MAK, STARD3, IDE, ANGEL1, SRRM1, SLC68A1, CPEB2, HCAR1, CDRT4, CEP85L, FNIP2,
ENPP1, EPDR1, AGK, STOM, CLTB, CXCL3, PDLIM7, ZDBF2, HEMK2, SPN, PPRC1, SMURF2, POFUT4, CYRIB, TRIM34, FGF9, RPIA, AVEN, POLR2H, GPR35, CIMIP6, PGF, GBP3, PSCA, PKIA,
ELMOD3, MIOX, TSTD3P, NPAS1, RABL6, EIPR1, CYP39A1, ARFIP2, TTC39A, PFKFB4, SPAG8, RUNDC1, SLC25A12, MT-ND2, CHN1, LRRC36, UBE2W, S100A6, PATJ, AP2S1, SNF8, EDRF1, KLHL26, MRPS35, KIFAP3,
NFIA, DIS3L2, HLA-DMB, CTSW, GABARAPL2, RTN3, NOA1, SCAMP1, FOSL2, MZT1, TCOF1, RNF227, GBP6, HEATR5B, VPS37A, TNFAIP1, PHOSPHO1, MED13, ALG1, MTREX, RCAN3, IGHV1-3, SH3BP5, MAP2K2, IER3,
GCNT2, SNX3, PDE10A, ZP1, CDK5, ZNF625-ZNF20, NFAT5, CCDC77, PHGDH, BIVM-ERCC5, NPEPL1, MCF2L2, DHX57, ENTPD5, NECAB3, RB1CC1, SERINC3, SMNDC1, NCR3, EOMES, EAF2, KIF13B, CEP57, DHX9, ZNF675,
ENKD1, UBE2R2, PPIL1, NCOA3, ARHGAP10, SACK1D, KDELR2, PDIK1L, ZBTB7A, ATF2, GAPVD1, PPP1R14A, ZNF257, PECR, COMP, IP6K2, ARMCX5, UCN, CYB5R2, ZNF511-PRAP1, C1orf116, AP4E1, FBXL12, SASH3, SPATS2,
SLC38A12, NEURL4, DNM3, ATP23, HMGCS1, SSC5D, DNAJB14, PWWP2B, FAM221B, DNAJB8, POLR1H, RPS7, EXOC6, TMBIM1, SACK1G, NDUFB1, MAST2, SPC24, KLHDC1, FOS, VPS4A, ZYG11B, ZNF724, FBXO15, DPH7,
MICAL3, RBL1, MCOLN2, VPS54, RPS19, ITGB1BP1, RASGRP3, RFX8, PDE1A, HIKESHI, DCAF8, ATP6V0C, JUND, EXOSC10, DERA, EPHX1, METTL25B, PANX2, TRIM32, IL13, OGFOD3, VSIR, CNEP1R1, TOMM40, DDX52,
PRDM10, MOK, TTC31, CHAC1, UTRN, CACNA1G, MCFD2, NUDCD3, ANKS6, PINX1, THAP9, ATP5F1C, LCK, ABCC1, GPATCH2, SEPTIN11, SPATA6, FAM50B, DCUN1D1, ZNF706, MATN1, MAL, POMK, H2BC5, PRKCA,
SLC12A7, ATMIN, LONRF1, ABHD15, FBXL6, CALCB, LILRB2, RC3H2, CENPE, TRAFD1, EGLN2, MRPL32, NDUFAF7, SRP19, CHRNB1, RNF40, ADRM1, RRAGB, ANO8, MC1R, ATF5, SPATA17, RPL37A, SH2D7, POLR2J3,
EPHA6, KCTD12, GPBP1L1, DNAAF8, KRTAP9-6, PSMD14, SLC48A1, RPL22L1, PFKFB2, TBCCD1, CCDC3, RPGRIP1L, IQGAP3, PRCP, REST, FBXL16, OGG1, BBS10, AZI2, WBP4, KTN1, TRERF1, PGBD4, THOC7, RPL13A,
IP6K1, PDCL, PSENEN, ZNF689, UBE2K, SLC33A2, ATXN7, ARB2A, PLSCR3, DERPC, GOLPH3L, MICOS13, SHOC2, NR4A1, TRIM38, EEF2, HNRNPD, EAF1, ANAPC5, IRAK4, COX7A2L, DDOST, EXOC3L1, PRDX3, MPRIP,
LEMD3, SURF6, SCD, CLTA, FOXJ2, TPP2, CTIF, PTPRA, CHERP, RAC1, SLC33A1, MRPL47, VARS1, PCED1A, DENND5B, EMILIN1, CD38, ACBD3, H2BC12, LRP2, PDZD2, OPRL1, DDX60L, DDA1, TPX2,
ZNF341, ADAP1, MORN1, KNOP1, MAD2L1, IFITM1, TRIM11, TNFRSF13C, HIRA, TPD52L2, NDUFV1, SNRPD3, UQCR11, TRIM60, SMIM19, FZD1, FADS2, FBXW7, TAF6L, ARRDC4, CALHM3, HEY2, DNAJC30, RPL12, DYNC2LI1,
IFT88, KRT8, CPNE2, RPL7L1, ADD1, FEM1A, TTC36, FRY, TADA3, SLC12A2, BMP2K, STARD3NL, MT2A, CHIT1, TRBV10-3, SYCE3, CNOT4, HMX2, FAM76B, IFTAP, HSPA1L, RGS16, SMG9, P2RY11, CYP46A1,
ST6GALNAC4, DNAH17, DEK, PSMB6, LUC7L2, MYH9, PHETA1, CUTA, EEF1AKMT1, SLIT1, ICE1, ARHGAP25, LBR, FGD4, GOLPH3, CCL3L1, CDC42SE2, UNC13D, CCNT2, ZNF248, SLC19A2, UCHL5, UBLCP1, HBS1L, TFAM,
EEF1AKMT4-ECE2, SPOCK2, FBXO17, MTPN, CFAP107, SGPP1, NDUFS4, ZER1, NUDT13, SMARCA5, PAX8, GPC5, MED9, MARCHF10, PRP4K, RNF215, IL17RB, LIPE, NLRP2, GTF2A1, FBXO33, ANKRD36B, CDH26, EIF2D, CDH24,
TMTC3, NFKBID, FAM218A, SPAG1, GTSF1, RAB24, PITPNA, RPP30, PRAF2, NCOA4, LMNB2, ZRSR2, ADM2, MTR, KIF16B, CSNK1G1, SPIRE1, TMEM201, MAPK8IP2, PRPSAP2, PEX5, TMCC1, SWT1, PIP4P1, IWS1,
CLDN19, GALE, NEO1, SMIM1, TYSND1, POMT2, RSF1, RPS3A, HMGB3, ZNF407, MAPK8IP3, IGFLR1, MID1IP1, IL31, FLOT2, GIPR, SLC25A10, DDX10, RBM10, MTMR11, IFT122, CEP55, H1-1, PAF1, CDH15,
SDCBP, CACTIN, DMAC2L, FKBP1A, RAB33A, TYW2, USP48, KLHL3, PRMT5, CYFIP2, HIPK3, INSIG1, ADAD2, AIMP1, VGF, TOMM22, SLC16A5, ACVR2B, PLEKHH3, TRAPPC10, ZFHX3, NTPCR, STARD4, PELO, TTF1,
CCDC144NL, CBARP, TANGO2, CENPM, LRRC70, RAD54L2, PPM1E, ITPR2, DNM1, TNFRSF21, DNAJC10, MED30, PDS5B, MICOS10, RPL36AL, MCPH1, SMARCD1, CKS2, SCOC, PXMP4, TMEM175, DYSF, C4orf17, HAUS8, FGF11,
CYB561D2, MRPL1, CDC5L, IL12RB1, C10orf105, TRNT1, C15orf61, PDLIM5, ZNF778, LTC4S, SLC16A13, EIF6, TINAG, TNS2, CALCOCO1, AHCTF1, CCDC38, ALPK1, WWC3, ESAM, NAP1L4, PTGFRN, INVS, POLR2B, AACS,
BCL2, AEBP1, KIAA1586, EEF1B2, EWSR1, SLC49A4, PSG8, DNAH3, EIF4G3, MED7, RPL34, TADA2B, SUCO, FPGT, B3GALNT2, NEK2, BATF3, ATP6V1B2, ALG6, RARG, CASD1, SHC1, FAAP20, SNRNP48, FASLG,
TIGD7, SAE1, BTN3A3, ITGA5, FER, COX5A, SH2D1A, PNMT, SLC4A1AP, C17orf107, SLC25A42, SPEN, DDX5, ACO2, JRK, KLHL21, CAPNS1, ZNF396, USP6NL, TLCD4-RWDD3, ZFYVE21, MELTF, CROCC, ILRUN, PSMD3,
DENND1C, MCM4, TENT5B, HMGN4, IL24, SEC61A2, SIN3A, YPEL3, MIF4GD, ZNF441, WDR46, AIRIM, CIRBP, ZNF503, TM9SF3, WASHC5, ZEB2, H2AJ, TRMT1, BAZ1A, IGFALS, DCTN6, RHOA, MAP2K3, KRT6A,
GNG2, ITM2B, EBP, NOP56, KIF1B, DTYMK, ZNF692, EIF3I, DHX32, AHNAK, MAP4K4, FTH1, NOP9, SAMD4B, VSIG10L, ERO1A, CCND2, NDUFB3, MOAP1, C1orf35, FGF14, UNC45A, RDX, TRPC4AP, CEP112,
SNCB, BAG5, ZNF627, FAM86C1P

Transcription factor: MAF (MAF bZIP transcription factor)
